GO term: protein C inhibitor-plasma kallikrein complex
Species: Mus musculus
Database: Gene Ontology annotations
Description: A heterodimeric protein complex that contains protein C inhibitor (SERPINA5) and plasma kallikrein (KLK1B); formation of the complex inhibits the serine protease activity of plasma kallikrein.
Identifier: GO:0036030
Synonyms: PCI-plasma kallikrein complex; plasma serine protease inhibitor-plasma kallikrein complex; protein C inhibitor-KLKB1 complex; serpin A5-plasma kallikrein complex; SERPINA5-plasma kallikrein complex
Parent terms: is a serine protease inhibitor complex
Aspect: cellular component
Evidence codes: IEA electronic annotation; ISO sequence orthology; ISS sequence or structural similarity

Genes annotated directly (1):
- Serpina5 (serine (or cysteine) peptidase inhibitor, clade A, member 5): part of, ISS; IEA; ISO
